# Early satiety

Organism: Homo sapiens
Source: Human Phenotype Ontology gene annotations

The condition of being unable to eat a full meal because of a feeling of fullness (satiety), or or feeling very full after eating only a small amount of food.

Genes with this phenotype in their diseases (8):
- ALG8 (ALG8 alpha-1,3-glucosyltransferase): Isolated polycystic liver disease (ORPHA:2924, frequent)
- JAK2 (Janus kinase 2): Polycythemia vera (ORPHA:729, occasional)
- LRP5 (LDL receptor related protein 5): Isolated polycystic liver disease (ORPHA:2924, frequent)
- POLG (DNA polymerase gamma, catalytic subunit): mitochondrial DNA depletion syndrome 1 (OMIM:603041, 14/15)
- PRKCSH (PRKCSH beta subunit of glucosidase II): Isolated polycystic liver disease (ORPHA:2924, frequent)
- SEC63 (SEC63 protein translocation regulator): Isolated polycystic liver disease (ORPHA:2924, frequent)
- STAT3 (signal transducer and activator of transcription 3): hyper-IgE recurrent infection syndrome 1, autosomal dominant (OMIM:147060, 7/70)
- TYMP (thymidine phosphorylase): mitochondrial DNA depletion syndrome 1 (OMIM:603041, 14/15)

Identifier: HP:0033842
Synonyms: Feeling full quickly when eating; Not able to finish a normal-sized meal
Parent terms: is a Abdominal symptom
